Disease: retinitis pigmentosa 3
Species: Rattus norvegicus
Database: Alliance of Genome Resources disease annotations
Description: A retinitis pigmentosa that has material basis in mutation in the RPGR gene on chromosome Xp11.
Identifier: DOID:0110414
Synonyms: choroidoretinal degeneration with retinal reflex in heterozygous women; Progressive retinal atrophy, X-linked, type 1; Progressive retinal atrophy, X-linked, type 2; retinitis pigmentosa 15; RP15; RP3
Parent terms: is a X-linked monogenic disease; is a retinitis pigmentosa
Evidence codes: IEA electronic annotation

Associated genes (3):
- Rpgr (retinitis pigmentosa GTPase regulator): implicated via orthology, IEA based on RPGR (Hsa)
- Iqcb1 (IQ motif containing B1): implicated via orthology, IEA based on IQCB1 (Hsa)
- Rpgrip1l (Rpgrip1-like): implicated via orthology, IEA based on RPGRIP1L (Hsa)
